# PMC3154190__F5

Organism: Homo sapiens
Source: Harmonizome dataset PFOCR Pathway Figure Associations 2023
Set type: pathway

Characterization of the MDSC Proteome Associated with Metastatic Murine Mammary Tumors Using Label-Free Mass Spectrometry and Shotgun Proteomics (Pathway Figure Optical Character Recognition, )

Genes (32):
- CAPN2 (calpain 2)
- VWF (von Willebrand factor)
- CREB1 (cAMP responsive element binding protein 1)
- CD2AP (CD2 associated protein)
- TGM2 (transglutaminase 2)
- NOLC1 (nucleolar and coiled-body phosphoprotein 1)
- ANXA5 (annexin A5)
- HIP1 (huntingtin interacting protein 1)
- PF4 (platelet factor 4)
- APOE (apolipoprotein E)
- LYZ (lysozyme)
- HLA-C (major histocompatibility complex, class I, C)
- PPBP (pro-platelet basic protein)
- ACTB (actin beta)
- THBS1 (thrombospondin 1)
- RASA1 (RAS p21 protein activator 1)
- LCN2 (lipocalin 2)
- HLA-B (major histocompatibility complex, class I, B)
- CLTA (clathrin light chain A)
- GP1BA (glycoprotein Ib platelet subunit alpha)
- VAMP2 (vesicle associated membrane protein 2)
- ARG1 (arginase 1)
- CTSB (cathepsin B)
- RHOB (ras homolog family member B)
- DNMT1 (DNA methyltransferase 1)
- ALOX15 (arachidonate 15-lipoxygenase)
- PTK2B (protein tyrosine kinase 2 beta)
- GP5 (glycoprotein V platelet)
- ANPEP (alanyl aminopeptidase, membrane)
- CUX1 (cut like homeobox 1)
- DAB2 (DAB adaptor protein 2)
- CSTA (cystatin A)

Study: PMC3154190
Link: https://pfocr.wikipathways.org/figures/PMC3154190__F5.html
